GO term: actinin binding
Species: Rattus norvegicus
Database: Gene Ontology annotations
Description: Binding to actinin, any member of a family of proteins that crosslink F-actin.
Identifier: GO:0042805
Synonyms: capZ binding
Parent terms: is a cytoskeletal protein binding
Child terms with annotated genes: alpha-actinin binding (29)
Aspect: molecular function
Evidence codes: IBA biological aspect of ancestor; IDA direct assay; IEA electronic annotation; IPI physical interaction; ISO sequence orthology

Genes annotated directly (12):
- Csrp1 (cysteine and glycine-rich protein 1): enables, IBA
- Csrp2 (cysteine and glycine-rich protein 2): enables, IBA
- Csrp3 (cysteine and glycine rich protein 3): enables, IBA; ISO
- Hnrnpk (heterogeneous nuclear ribonucleoprotein K): enables, IPI with Actn4 PMID:16518874
- Lmo7 (LIM domain 7): enables, IPI with RGD:1351855 PMID:15140894
- Myoz1 (myozenin 1): enables, IEA; ISO
- Pdlim3 (PDZ and LIM domain 3): enables, IDA PMID:9334352
- Pdlim4 (PDZ and LIM domain 4): enables, IPI with UniProtKB:P05094 PMID:14729062
- Pdlim5 (PDZ and LIM domain 5): enables, IDA PMID:10833443
- Prom1 (prominin 1): enables, IEA; ISO
- Trpc5 (transient receptor potential cation channel, subfamily C, member 5): enables, IDA PMID:16025302
- Trpc6 (transient receptor potential cation channel, subfamily C, member 6): enables, IDA PMID:16025302

Genes annotated directly: enables, ISO (4):
Micall2, Nfkb1, Rela, Ttn

Further genes annotated to more specific terms (25):
- Ldb3 (LIM domain binding 3)
- Pkd2l1 (polycystin 2 like 1, transient receptor potential cation channel)
- Pdlim7 (PDZ and LIM domain 7)
- Pparg (peroxisome proliferator-activated receptor gamma)
- Itgb1 (integrin subunit beta 1)
- Xirp2 (xin actin-binding repeat containing 2)
- Rara (retinoic acid receptor, alpha)
- Cacna1d (calcium voltage-gated channel subunit alpha1 D)
- Pdlim2 (PDZ and LIM domain 2)
- Kcna5 (potassium voltage-gated channel subfamily A member 5)
- Magi1 (membrane associated guanylate kinase, WW and PDZ domain containing 1)
- Alms1 (ALMS1, centrosome and basal body associated protein)
- Myot (myotilin)
- Synpo2 (synaptopodin 2)
- Mypn (myopalladin)
- Cacna1c (calcium voltage-gated channel subunit alpha1 C)
- Adora2a (adenosine A2a receptor)
- Ptprt (protein tyrosine phosphatase, receptor type, T)
- Prickle4 (prickle planar cell polarity protein 4)
- Pdlim1 (PDZ and LIM domain 1)
- Dag1 (dystroglycan 1)
- Nphs1 (NPHS1 adhesion molecule, nephrin)
- Kcnn2 (potassium calcium-activated channel subfamily N member 2)
- Nrap (nebulin-related anchoring protein)
- Lrrc10 (leucine-rich repeat-containing 10)
